Organism: Homo sapiens
Source: ChEA3 tissue library, fibroblast
Content: genes co-expressed with the factor in samples of this tissue

Co-expressed genes (300):
ACCS, CAMK2A, FIMP1, ADAM3A, ART4, ZNF579, DNAJC8P1, TEKT3, RAB6D, SNTG1, PCMTD1, CHCHD2P6, RPL31P11, FBXL12, HBG1, ZC3H15, RP11-467I20.3, P4HA3, AP000281.1, RPL13AP17, CTC-543D15.1, RP11-254G11.1, CCT6B, FAM221B, THTPA,
GTPBP8, MTMR1, POU5F2, RASGRF2, SPINK1, RPP14, MINAR2, CHFR, RP9, MUC12, RP11-367E12.4, GUSBP2, NOA1, PTGDR2, RHEX, DZANK1, NDST3, RP11-302I18.1, WSCD2, FAABTP, D2HGDH, GBP6, CTB-50L17.14, KRT126P, SLC25A3P2,
PEX14, PRND, RPS3AP1, DENND5B, SPIRE2, C2orf76, NPAS2, ITGAL, CSNK2A1, RP5-1099D15.1, AK7, PLA2G7, COX6B1P1, SEPTIN9, NOS3, NENF, ALDH3A2, DMBX1, AC000095.12, CD40LG, RPL10P3, AKAP5, TRMT10B, DYNLL2, KLC3,
SRRM4, SEPSECS, RP11-258C19.4, BRAP, CAPN10, BRME1, NUDT22, CARM1LP, CEP44, SOX6, ZNF765, OPRM1, TAF7L, RP11-64B16.2, ITGA1, GRM6, GP1BB, HOXA4, KIZ, TRIM34, RPSAP26, RP11-586D19.1, RPL23AP72, EFHB, MATCAP1,
RPL21P119, FLG2, AKIRIN2, BASP1, RAD51, NRIP2, PCDHB16, RPL10AP6, SH2D4A, AAMDC, MOCOS, PDE1B, SUDS3, DMAC2, RP11-153I24.5, QTMAN, UBL4A, TSTD2, RCOR1, HSPA4L, MOG, TRPM3, RP11-349G13.1, KSR2, CREBL2,
MRPL48, FKBP2, HOXB7, PSTPIP1, COX15, TPRKB, NSA2, TRIM69, AIDA, TUSC1, RSPH3, CLEC1A, PPM1F, RPUSD3, POGLUT2P1, ETFDH, AVEN, RAD54L, RMND5B, CUL2, TMEM97, ADCY2, FAH, SLC60A1, RP11-290O12.1,
CROCCP3, MEPCE, EML2, SEC14L6, KCNMB1, RP11-597G23.1, PLEKHA3, TNPO2, LRRC37BP1, TNFAIP8, TEDDM1, CFAP70, CC2D2A, TMEM14B, MAP3K1, AREL1, KCTD18, CTD-2184D3.1, CTD-2265D6.2, RPS7P13, RP11-561B11.2, TUFM, SULT1A2, ACKR2, PGAM5,
LINC03042, HEXD, SCARF1, RP13-585F24.1, AC079150.2, MYO15A, PLEKHD1, HMGCLL1, PHKG2, DNAH17, ZNF713, ARL17B, CAPS, SVBP, C12orf60, PPP1R37, ATXN7L1, KCNN3, SMOC1, BOK, NT5DC4, CUX1, PALMD, SPACA6, FGF10,
MED29, STMND1, RP11-46A10.6, PDP2, ZNF513, ZNF780B, MYLIP, CDKL5, KCNK3, MYO1F, GFOD3P, MRM3, MRPL20, RASGRP1, CDC14B, MAST4, P2RX5-TAX1BP3, RPS13P2, TBC1D3P5, SLC25A24, TEN1-CDK3, TBCD, RPL26P31, HSPA8P19, ST6GAL2,
EML5, RP11-114M1.3, TRIM64B, FBXO44, ARID3A, GPR155, CCDC27, ANKS3, MAP3K4, RP11-108N13.1, RP11-159H10.1, SARM1, SAPCD2, LRRC37A16P, DNAAF10, SLC24A2, RP1-107N3.1, PDC, SLC12A8, AC008132.13, ZNF829, CD84, GAPDHP72, EMC3, FAM216B,
GRK6, METAP1D, MCUR1, RNF215, SYTL3, ADGRE2, SCNN1A, STON1, RPLP0P2, C22orf46P, ADA2, TRAF3, SPTLC3, RP11-484L7.1, TMPRSS11GP, CCDC137, TYW2, RP3-455E7.1, FOXD4L1, PAK4, DDRGK1, CNTN4, CH17-270A2.2, RP4-551E13.2, RP11-366L18.1,
RP11-622A1.1, LBHD1, PXMP4, DIP2A, SHKBP1, RP11-44D5.1, VARS2, ELP5, CCNYL1, AC106883.1, RARRES2P1, CYTH4, MTCO3P22, TNFRSF25, MSRB2, CYP4F3, TSLIG1, PTCD1, POM121L1P, PRAMEF15, WDR86, AUNIP, ZNF764, SLC7A6, SLC25A26

Transcription factor: PRDM6 (PR/SET domain 6)
